NELFCD
Homo sapiens, miEAA, NPInter precursor

microRNAs (4):
- hsa-mir-107
- hsa-mir-122
- hsa-mir-30c-1
- hsa-mir-6838
